# 786O KIDNEY

Organism: Homo sapiens
Source: Enrichr library Cancer Cell Line Encyclopedia
Set type: genes highly expressed in a cancer cell line relative to other lines
Resource: https://portals.broadinstitute.org/ccle/home

Genes (59):
- MARCHF3
- AMZ1 (archaelysin family metallopeptidase 1)
- APOL1 (apolipoprotein L1)
- C1QL1 (complement C1q like 1)
- CD70 (CD70 molecule)
- CDK15 (cyclin dependent kinase 15)
- CDR1 (cerebellar degeneration related 1)
- CLEC4E (C-type lectin domain family 4 member E)
- EGOT (eosinophil granule ontogeny transcript)
- ENPEP (glutamyl aminopeptidase)
- FAM187B (family with sequence similarity 187 member B)
- FLG (filaggrin)
- GABRR3 (gamma-aminobutyric acid type A receptor subunit rho3)
- GAL3ST1 (galactose-3-O-sulfotransferase 1)
- GFRA1 (GDNF family receptor alpha 1)
- HOXD4 (homeobox D4)
- IGFN1 (immunoglobulin like and fibronectin type III domain containing 1)
- IL32 (interleukin 32)
- ILDR2 (immunoglobulin like domain containing receptor 2)
- KRT79 (keratin 79)
- LFNG (LFNG O-fucosylpeptide 3-beta-N-acetylglucosaminyltransferase)
- LOC100506498
- LOC100506895
- LOC146513
- LOC401317
- LOC643923
- LRRC3 (leucine rich repeat containing 3)
- LRRC61 (leucine rich repeat containing 61)
- LRRN4 (leucine rich repeat neuronal 4)
- MMP24 (matrix metallopeptidase 24)
- OR10A3 (olfactory receptor family 10 subfamily A member 3)
- OR2B2 (olfactory receptor family 2 subfamily B member 2)
- OR52D1 (olfactory receptor family 52 subfamily D member 1)
- PAGE5 (PAGE family member 5)
- PAX8 (paired box 8)
- PDE10A (phosphodiesterase 10A)
- POFUT2 (protein O-fucosyltransferase 2)
- POU5F1P3 (POU class 5 homeobox 1 pseudogene 3)
- PPBPP2 (pro-platelet basic protein pseudogene 2)
- PSMD9 (proteasome 26S subunit, non-ATPase 9)
- RAB42 (RAB42, member RAS oncogene family)
- RARRES2 (retinoic acid receptor responder 2)
- RIPOR1 (RHO family interacting cell polarization regulator 1)
- RRAD (RRAD, Ras related glycolysis inhibitor and calcium channel regulator)
- SLAMF8 (SLAM family member 8)
- SLC17A9 (solute carrier family 17 member 9)
- SLITRK2 (SLIT and NTRK like family member 2)
- SLN (sarcolipin)
- SPATA4 (spermatogenesis associated 4)
- SPINT3 (serine peptidase inhibitor, Kunitz type 3)
- SYTL3 (synaptotagmin like 3)
- TMEM141 (transmembrane protein 141)
- TNFRSF9 (TNF receptor superfamily member 9)
- TRAF2 (TNF receptor associated factor 2)
- TREML4 (triggering receptor expressed on myeloid cells like 4)
- UGT1A6 (UDP glucuronosyltransferase family 1 member A6)
- UGT1A8 (UDP glucuronosyltransferase family 1 member A8)
- XK (X-linked Kx blood group antigen, Kell and VPS13A binding protein)
- ZNF32-AS3 (ZNF32 antisense RNA 3)
